Organism: Homo sapiens
Source: Enrichr library lncHUB lncRNA Co-Expression
Set type: genes whose expression correlates most with the named gene across public RNA-seq samples
Resource: https://amp.pharm.mssm.edu/lnchub/

Genes (100):
CCDC144A, ZNF493, MSH4, LIN7C, ZNF141, ZNF283, RGPD6, ZNF782, SLC16A7, INTS6, TAS2R50, TYW5, CHD9, ZNF124, PLCZ1, ELOA2, VPS13C, HAPSTR1, PDE4D, SYT10, PLEKHA3, ZNF81, SPDYE1, ACTR3C, POU5F2,
GCNT7, ZBTB20, TMEM161B, DGKH, VPS13A, PIK3C2A, ANKRD36C, TNRC6B, AGO3, ADAM20, ANKRD61, INO80D, C11orf65, MBD5, USP45, OCLM, PTAR1, UBN2, DNAJB14, SHPRH, MON2, FSIP2, ERCC6L2, PUS7L, STPG2,
ANKRD36, TRIM13, N4BP2L2, ZNF484, NHLRC2, LNPEP, ZNF292, TAS2R30, PURA, OR1L8, SLC60A2, DGKI, ANKRD36B, CUL5, RICTOR, ZNF460, PIAS2, MINDY2, ZNF808, ZNF891, SPDYE5, MAN2A1, MOB1B, TAS2R19, WDR74,
OR1B1, ZNF91, PRSS48, NFAT5, KCNRG, ZNF717, LIN7A, RNF152, ANKAR, RC3H1, USF3, EXPH5, RGPD5, TAS2R13, BLTP1, TAS2R31, PBOV1, GDAP2, SPATA31G1, PHC3, ZNF451, ZNF852, SPMIP2, LCOR, SNX13

Gene list: LINC02334
